# mitochondrial transmembrane transport (GO:1990542)

Organism: Drosophila melanogaster
Source: FlyEnrichr library GO Biological Process 2018
Set type: genes annotated to a Gene Ontology biological process

Genes (13):
Rim2 DPCoAC CG31229 Shawn Tim10 MICU1 CG34132 CG6878 CG14270 EMRE CG43321 Tim13 MCU
